Gene set: Follicular Lymphoma
Species: Homo sapiens
Database: Enrichr library Elsevier Pathway Collection
Set type: genes taking part in a curated pathway
Resource: http://www.transgene.ru/disease-pathways/

Genes (97):
EP300, TP53, STAT5A, IL21, IL4R, IL15, KMT2D, RAF1, IL12RB1, STAT1, JUN, CCND3, JAK2, CDKN1C, IL2RB, CASP9, CXCR5, MTOR, FOS, CDKN2B, TNFSF14, CCND2, PDPK1, TNFSF13B, STAT6,
IL2RG, MAP2K4, TNFRSF14, SRC, PLK2, BCL6, TRAF6, TRAF2, AKT1, MYC, MAP3K7, ATM, LCK, FAS, PTPN6, CREBBP, TNFRSF13C, GSTP1, MAPK1, CD79A, CASP10, IL12B, EPHA7, MEF2C, MAP3K14,
TNFAIP3, BAX, JAK1, BIRC5, IL4, MAP2K2, CD40LG, CD40, CDKN2A, ICOSLG, BCL2L1, SCIMP, DAPK1, BCL2, AR, EPHA2, EZH2, JAK3, PTK2B, SHC1, FASLG, IL12RB2, MCL1, CDK1, MS4A1,
GADD45G, CXCR4, FADD, LYN, PRDM1, MAPK3, PLCB1, IL13RA1, IL21R, MAP3K1, STAT3, ICOS, IL15RA, CXCL12, CXCL13, TRAF3, NFKBIA, SOS1, BID, MAPK8, CD79B, GRB2
